# Trichotillomania

Organism: Homo sapiens
Source: DisGeNET, all sources
Class: Mental or Behavioral Dysfunction

Score 0.3 or more (2):
- SLITRK1 (SLIT and NTRK like family member 1)
- HOXB8 (homeobox B8)

Score 0.1 to 0.3 (4):
PTCH1, PHIP, TRAF7, SHANK3

Score below 0.1, mostly text-mined (3):
- KDR (kinase insert domain receptor)
- NOS2 (nitric oxide synthase 2)
- TLR9 (toll like receptor 9)

UMLS: C0040953
